Phenotype: increased RNA level during cellular response to methyl methanesulfonate
Species: Schizosaccharomyces pombe
Database: PomBase single-locus phenotype annotations
Description: A cell phenotype observed in the vegetative growth phase of the life cycle in which the amount of RNA measured in a cell during a cellular response to methyl methanesulfonate is higher than normal. Total RNA or a specific RNA may be affected.
Identifier: FYPO:0002985
Synonyms: increased RNA level during cellular response to methyl methanesulfonate during vegetative growth; increased RNA level during cellular response to methyl methanesulphonate; increased RNA level during cellular response to MMS; increased transcript level during cellular response to methyl methanesulfonate
Parent terms: is a increased RNA level during vegetative growth

Genes whose perturbation gives this phenotype (2):
- cdc10 (DNA-binding transcription factor, MBF transcription factor complex subunit Cdc10): cdc10-S720A,S732A (amino_acid_mutation, Not assayed or wild type, transcript expression level) PMID:24006488
- pol1 (DNA-directed DNA polymerase alpha catalytic subunit POL1): swi7-H4 (unknown, Not assayed or wild type, transcript expression level) PMID:12514100
